holoprosencephaly 11
Homo sapiens, GenCC gene-disease validity submissions

Identifier: MONDO:0013642

Genes (1):
- CDON (cell adhesion associated, oncogene regulated): moderate (autosomal dominant, Ambry Genetics); moderate (autosomal dominant, Illumina) PMID:10974670 PMID:12620190; strong (autosomal dominant, Labcorp Genetics (formerly Invitae)) PMID:12620190 PMID:21802063; definitive (autosomal dominant, G2P) PMID:21802063
